Organism: Homo sapiens
Source: ChEA3, ARCHS4 co-expression library
Content: the 300 genes whose expression follows the factor's most closely across public RNA-seq samples

Co-expressed genes (300):
INTU, CFAP69, FAM228B, CCDC122, WTIP, ZSCAN30, ASB3, FSIP2, RPAP2, FRK, TMEM212, ACOT11, TIGD1, PCDHA4, ODF2L, OLA1P3, CCDC125, WDPCP, SHISA9, HCAR1, HTN1, CLN5, FAM221A, MIPOL1, FBXO15,
AKR1B15, ABCA9, ASTN2, KIR3DX1, PPP5D1P, ADAMTSL3, HNRNPA1P54, ZNF37BP, ATP9B, ADAM32, MPV17L, ZNF471, ZNF26, KCNV1, ZNF793, CYSLTR1, SZRD1, SPATA6L, ZNF562, LRRC59, SPTLC3, MYLK3, LDHAL6CP, MCF2L2, EIF5A,
ZNF891, TCF23, CCDC169, GADL1, ZNF37A, APOL4, ZNF670-ZNF695, TCAF2, TTC7B, CA5A, ZDHHC15, KIAA1328, ZNF431, PES1, ZNF713, CCDC30, NXNL2, U2AF2, HTRA4, SFT2D2, NACC1, EIF4G1, RNFT2, ZNF320, ZBTB8B,
PARP15, HNRNPAB, PKM, INO80C, TSLIG3C, FAM227A, PCDHB1, TPH2, PRPF19, SZT2, EPPIN, HELB, N4BP2L2, ASPA, RILPL1, ZNF587, STK33, GTF2IRD2, GALR1, HDGF, ZNF382, PKD1L2, KCNB1, PDZD7, NPFFR1,
TMEM182, LMNB2, RASEF, YKT6, EFCAB6, RAB35, STIP1, ZNF519, GK5, AHCY, CAPS2, DELEC1, AGO3, EFHC1, CYP46A1, GSTO2, NEDD4, TRMT9B, RPS6KA5, ZNF506, POLR2J3, CATSPERG, REXO1L1P, B4GALNT2, EPB41L4A,
DMAC2L, CCDC144A, PHB1, TRAF7, TRIM73, TEX9, SULT1B1, GPR137C, FGF13, ZNF774, NELFB, ZNF785, AP4S1, ORC4, PGBD4, CA5B, GANAB, YBX1, CYB5R5, PGAM1, PRKD1, IGFL4, POU5F2, TKT, ZNF333,
WDR1, GRAMD4P3, SEC61A1, ATAD3A, CNKSR3, ZNF280D, FOXL2NB, TMC2, ZNF445, RPL17P22, SLC14A2, APH1A, CCT7, CCT3, TRAPPC3L, ADRM1, TCTN1, MORN3, SHPRH, FCRL5, POTEC, SLC35E3, ZNF665, TOGARAM2, VARS1,
ZNF621, PDE11A, REV3L, OR7D2, TLCD2, ACBD7, SLFN12L, EYS, KIF6, TRIM28, CLUH, KLF8, MBD5, KCNE4, SSRP1, PSMD3, RAB1B, CARM1, GLIPR1L2, BCAS4, MRPL12, WDR5, CFAP54, SNRPB, PCSK7,
EFCAB12, PSMD2, USP5, P4HB, SDF4, LHFPL5, SCAND2P, DDX54, NME2, TMED9, GNRHR2, MDM4, GABPB2, PPIAL4G, EFCAB3, TMEM266, PHB2, CATSPER2, ANKLE1, ARF3, STARD9, SERBP1, SCART1, SRD5A1, IRAK1,
MRPS17P1, SND1, ISY1-RAB43, ERVW-1, NKTR, CEP43, CFL1, PTPA, UNC80, ATP10B, HERC2P9, CACNA1A, ZBTB8A, EIF4H, SLC2A11, ZBTB25, CCDC90B, ANKRD36BP2, ADGRD2, UGGT2, C2CD3, SHC4, ATXN3, PATE4, PGD,
SUZ12P1, DDHD1, LRRC57, PRMT1, COX18, VCP, PA2G4, LINC02210, ZNF667, NUGGC, HNRNPF, LMNB1, ZNF674, CYP3A5, PCDHGA8, NIBAN3, ZNF556, TMEM192, RAB5C, HNRNPL, AKAP9, SPATA17, NOP9, ALPK1, RPL8,
MAB21L3, HINFP, PXMP4, MLEC, VDAC1, ABCC9, RGPD5, UPF1, BSG, ZNF814, ZC3H8, NMNAT1, PEAK1, NPAP1, PPIP5K2, EIF3B, ZNF264, ZNF383, ZNF716, SLC27A4, PPP1R14B, LRRC74B, SLC35A3, TFDP1, HLA-L

Transcription factor: ZNF83 (zinc finger protein 83)
